Organism: Rattus norvegicus
Source: Rat Genome Database disease ontology annotations
Evidence codes: ISO sequence orthology

Genes annotated directly (1):
- Greb1l (GREB1 like retinoic acid receptor coactivator): ISO from OMIM; ISO from ClinVar PMID:25741868

Disease: Renal Hypodysplasia/Aplasia 3
An autosomal dominant disorder characterized by abnormal kidney development beginning in utero. Renal aplasia falls at the most severe end of the spectrum of congenital anomalies of the kidney and urinary tract. (OMIM)
Identifier: DOID:9009100
Synonyms: RHDA3
Parent terms: is a renal agenesis
